# nephrotic syndrome type 5

Organism: Danio rerio
Source: Alliance of Genome Resources disease annotations
Evidence codes: IEA electronic annotation

A familial nephrotic syndrome characterized by prenatal or neonatal onset of progressive renal failure with proteinurea and edema that has material basis in homozygous or compound heterozygous mutation in the LAMB2 gene on chromosome 3p.

Associated genes (1):
- lamb2 (laminin subunit beta 2): implicated via orthology, IEA based on LAMB2 (Hsa)

Identifier: DOID:0080380
Synonyms: Diffuse Renal Mesangial Sclerosis, with Ocular Abnormalities; nephrotic syndrome type 5, with or without ocular abnormalities; NPHS5
Parent terms: is a autosomal recessive disease; is a Congenital Nephrotic Syndrome with or without Ocular Abnormalities; is a Sclerosis
